CNTN1 (Homo sapiens): relations recorded in MSigDB transcription factor motif sets

CNTN1 has its expression controlled by FOXA1; MEF2A; NKX2-1; SP1.